Gene list: Fetal Development-L2-Lung-Vascular Endothelial Cells
Species: Homo sapiens
Database: Enrichr library Azimuth 2023
Set type: marker genes of a cell type
Resource: https://azimuth.hubmapconsortium.org/

Genes (9):
- AFF3 (ALF transcription elongation factor 3)
- NCKAP5 (NCK associated protein 5)
- KHDRBS2 (KH RNA binding domain containing, signal transduction associated 2)
- PDE3B (phosphodiesterase 3B)
- VWF (von Willebrand factor)
- APLNR (apelin receptor)
- CALCRL (calcitonin receptor like receptor)
- CD93 (CD93 molecule)
- FENDRR (FOXF1 adjacent non-coding developmental regulatory RNA)
